GO term: negative regulation of epithelial cell apoptotic process
Species: Bos taurus
Database: Gene Ontology annotations
Description: Any process that stops, prevents or reduces the frequency, rate or extent of epithelial cell apoptotic process.
Identifier: GO:1904036
Synonyms: down regulation of epithelial cell apoptotic process; down regulation of epitheliocyte apoptotic process; down-regulation of epithelial cell apoptotic process; down-regulation of epitheliocyte apoptotic process; downregulation of epithelial cell apoptotic process; downregulation of epitheliocyte apoptotic process
Parent terms: is a negative regulation of apoptotic process; is a regulation of epithelial cell apoptotic process
Regulates: negatively regulates epithelial cell apoptotic process
Child terms with annotated genes: negative regulation of hepatocyte apoptotic process (1); negative regulation of type B pancreatic cell apoptotic process (2)
Aspect: biological process
Evidence codes: IEA electronic annotation

Genes annotated directly (2):
- YAP1 (Yes1 associated transcriptional regulator): involved in, IEA
- PKHD1 (PKHD1 ciliary IPT domain containing fibrocystin/polyductin): involved in, IEA

Further genes annotated to more specific terms (3):
KRT8, NEUROD1, WFS1
